microRNA set: CD28 dependent Vav1 pathway
Species: Homo sapiens
Database: miEAA, miRPathDB Reactome mature

microRNAs (5):
hsa-miR-146a-5p hsa-miR-224-5p hsa-miR-30c-5p hsa-miR-582-5p hsa-miR-96-3p
